GO term: resolution of mitotic recombination intermediates
Species: Arabidopsis thaliana
Database: Gene Ontology annotations
Description: The cleavage and rejoining of intermediates, mitotic recombination to produce two intact molecules in which genetic material has been exchanged.
Identifier: GO:0071140
Parent terms: is a resolution of DNA recombination intermediates; part of mitotic recombination
Aspect: biological process
Evidence codes: IBA biological aspect of ancestor

Genes annotated directly (1):
- XRCC3 (homolog of X-ray repair cross complementing 3 (XRCC3)): involved in, IBA
